# Mediastinitis

Organism: Homo sapiens
Source: DisGeNET, all sources
Class: Disease or Syndrome

Score below 0.1, mostly text-mined (6):
ARSA, CDK1, CRP, POLD1, SLC9A6, CREB3L1

UMLS: C0025064
